Organism: Homo sapiens
Source: Harmonizome dataset DisGeNET Gene-Phenotype Associations
Set type: phenotype
Association: gene-phenotype associations curated from genetic association studies
Measurement: genetic association by data aggregation from genome-wide association and other genetic association studies

Genes (102):
- ABAT (4-aminobutyrate aminotransferase)
- ABCB1 (ATP binding cassette subfamily B member 1)
- ABCC2 (ATP binding cassette subfamily C member 2)
- ACAT1 (acetyl-CoA acetyltransferase 1)
- ACHE (acetylcholinesterase (Yt blood group))
- ADCYAP1 (adenylate cyclase activating polypeptide 1)
- ADORA2A (adenosine A2a receptor)
- ADRA1B (adrenoceptor alpha 1B)
- AGT (angiotensinogen)
- ALAD (aminolevulinate dehydratase)
- ALPL (alkaline phosphatase, biomineralization associated)
- APEX1 (apurinic/apyrimidinic endodeoxyribonuclease 1)
- APOE (apolipoprotein E)
- ATP7A (ATPase copper transporting alpha)
- BCHE (butyrylcholinesterase)
- BDNF (brain derived neurotrophic factor)
- CAT (catalase)
- CCK (cholecystokinin)
- CDKL5 (cyclin dependent kinase like 5)
- CHAT (choline O-acetyltransferase)
- CHRM1 (cholinergic receptor muscarinic 1)
- CHRNA3 (cholinergic receptor nicotinic alpha 3 subunit)
- CHRNA4 (cholinergic receptor nicotinic alpha 4 subunit)
- CHRNA5 (cholinergic receptor nicotinic alpha 5 subunit)
- CHRNA7 (cholinergic receptor nicotinic alpha 7 subunit)
- CHRNB4 (cholinergic receptor nicotinic beta 4 subunit)
- CLU (clusterin)
- CNNM2 (cyclin and CBS domain divalent metal cation transport mediator 2)
- CNR1 (cannabinoid receptor 1)
- CRH (corticotropin releasing hormone)
- CYP11A1 (cytochrome P450 family 11 subfamily A member 1)
- DRD1 (dopamine receptor D1)
- DRD2 (dopamine receptor D2)
- DRD3 (dopamine receptor D3)
- FAAH (fatty acid amide hydrolase)
- FGF2 (fibroblast growth factor 2)
- FOS (Fos proto-oncogene, AP-1 transcription factor subunit)
- FOXG1 (forkhead box G1)
- GABRA5 (gamma-aminobutyric acid type A receptor subunit alpha5)
- GAD2 (glutamate decarboxylase 2)
- GAMT (guanidinoacetate N-methyltransferase)
- GHRL (ghrelin and obestatin prepropeptide)
- GNB3 (G protein subunit beta 3)
- GRIK1 (glutamate ionotropic receptor kainate type subunit 1)
- HCN1 (hyperpolarization activated cyclic nucleotide gated potassium channel 1)
- HTR1A (5-hydroxytryptamine receptor 1A)
- HTR1B (5-hydroxytryptamine receptor 1B)
- IDH2 (isocitrate dehydrogenase (NADP(+)) 2)
- IFNB1 (interferon beta 1)
- IL1B (interleukin 1 beta)
- IL6 (interleukin 6)
- IMPA1 (inositol monophosphatase 1)
- INS (insulin)
- KCNA2 (potassium voltage-gated channel subfamily A member 2)
- KCNJ11 (potassium inwardly rectifying channel subfamily J member 11)
- KCNQ2 (potassium voltage-gated channel subfamily Q member 2)
- LEP (leptin)
- LETM1 (leucine zipper and EF-hand containing transmembrane protein 1)
- MECP2 (methyl-CpG binding protein 2)
- MIB1 (MIB E3 ubiquitin protein ligase 1)
- MPDZ (multiple PDZ domain crumbs cell polarity complex component)
- MT3 (metallothionein 3)
- NGF (nerve growth factor)
- NGFR (nerve growth factor receptor)
- NOS1 (nitric oxide synthase 1)
- NOS2 (nitric oxide synthase 2)
- NPY (neuropeptide Y)
- NRP2 (neuropilin 2)
- OPRK1 (opioid receptor kappa 1)
- OPRM1 (opioid receptor mu 1)
- OXT (oxytocin/neurophysin I prepropeptide)
- PAM (peptidylglycine alpha-amidating monooxygenase)
- PDYN (prodynorphin)
- PIGM (phosphatidylinositol glycan anchor biosynthesis class M)
- PLPPR1 (phospholipid phosphatase related 1)
- PNKP (polynucleotide kinase 3'-phosphatase)
- POLG (DNA polymerase gamma, catalytic subunit)
- POMC (proopiomelanocortin)
- PRKCD (protein kinase C delta)
- PTGS2 (prostaglandin-endoperoxide synthase 2)
- PVALB (parvalbumin)
- RBFOX1 (RNA binding fox-1 homolog 1)
- REST (RE1 silencing transcription factor)
- SIGMAR1 (sigma receptor chaperone 1)
- SLC12A5 (solute carrier family 12 member 5)
- SLC17A7 (solute carrier family 17 member 7)
- SLC1A1 (solute carrier family 1 member 1)
- SLC2A1 (solute carrier family 2 member 1)
- SLC30A1 (solute carrier family 30 member 1)
- SLC6A1 (solute carrier family 6 member 1)
- SLC6A2 (solute carrier family 6 member 2)
- SLC8A1 (solute carrier family 8 member A1)
- SLC8A3 (solute carrier family 8 member A3)
- SOD2 (superoxide dismutase 2)
- SST (somatostatin)
- SSTR2 (somatostatin receptor 2)
- SYN2 (synapsin II)
- TBCD (tubulin folding cofactor D)
- TCF4 (transcription factor 4)
- TRH (thyrotropin releasing hormone)
- TSC1 (TSC complex subunit 1)
- TSC2 (TSC complex subunit 2)

Gene list: Vertiginous Seizure
Link: https://www.disgenet.org/browser/0/1/0/C0422855
